Set: PMC9038526-mmc1.xlsx-healthy Ctr Vs LPS-symbols 98 IRF6
Species: Homo sapiens
Database: Enrichr library Rummagene transcription factors
Study: PMC9038526
Set type: gene sets mined from supplementary tables of open-access papers
Resource: https://rummagene.com/

Genes (1579):
SPIRE2 PLCB2 SIGLEC16 ENTPD1 SNX25 ZNF445 VAV2 SLAMF9 TSPAN32 PCARE TM9SF4 CCL8 TBXAS1 ZC3H12A DIRAS1 PVR RNASE6 NET1 PLEKHM3 METTL1 CCL4 NOCT SOCS3 TNFRSF10C TMEM52B
TDRD7 DENND2B MAP3K13 ZCCHC24 TESPA1 PORCN ZBTB10 HERC6 MKI67 MS4A6E INHBA TNFAIP8 CEP135 DSE RGS10 EPHB1 CALHM2 CCL3L3 CAPN11 ERP29 NLRP12 TMEM170B SBNO2 OMG TGFBR2
HPCAL1 CREB5 ERMAP CLEC5A INKA2 RNF144B FAS ATP10A PEDS1 PHOSPHO1 CD9 IQSEC3 TANC2 GPT2 EME1 CTSD ACOT9 NAIP TBC1D30 DMAC1 MGLL STAU2 DYNC2H1 PNPLA1 ADRA2B
PNPLA7 TRUB1 STMN1 EGR2 ZNG1E ARMCX4 SLC24A4 NMNAT2 RAP2B FABP5 PGK1 PROS1 PIK3IP1 SCARF1 SRPK1 THOP1 CYB561D2 CENPE MYO1B SLC37A1 GALC STAC ALDH5A1 GPA33 TOP1MT
RGL1 MICAL2 SEMA7A S100A4 USP18 NKX3-1 MREG MRC1 RPLP0 TMPRSS13 PLEKHA7 GPR141 CYFIP2 MAP3K7CL DPEP2 HSP90AA4P ATF3 GPNMB MAP10 ACSL5 STON1-GTF2A1L TMEM150A CLCF1 PARVB GPR84
KIF20A SMN2 LY6E KBTBD7 SEMA4A EZH2 LAMB3 KREMEN1 TMEM163 KNL1 FYCO1 CAMK1 SEPTIN4 CDK6 MCOLN3 SPHK1 SLC43A2 GPR162 HPR PILRB PPP3CC H3-3A FNDC3B APOL3 METRNL
SRGN DENND3 CFAP161 ELOVL7 TMEM131L FLI1 ASRGL1 NATD1 NXT1 APOL1 CLK1 RAP1B ADAR SPATC1 FOXRED2 IRF4 SERPINE2 MYO18A GNA15 F3 IRS2 GADD45G FCGR1A SLC9B2 PIGA
PTGES OLR1 RFTN1 FGL2 FAM151B IMPA2 TNNI2 DGAT2 ANKRD29 POLR1F TM7SF2 FCGR1BP GASK1B TMEM41A ITGAV NFKB1 ARHGEF2 ITGAE DNAJC3 PHLDB1 TM4SF1 ERRFI1 TLN2 ZNF219 GMPR
XBP1 HAMP OPHN1 ZNF786 DEF6 PCCA AIFM2 AVIL TKT SDC4 ECE1 HPGDS SMTNL1 C3AR1 LY75 ACSM3 ARID5B SH3BP4 PIK3C2B FCN1 B3GLCT PSMD11 EXTL2 RPTOR AK8
IFI27 IRGQ R3HCC1 CCNG2 DNAJC1 TXN SIGLEC10 EFNA1 MS4A6A BTN2A2 PLAGL2 KAZN JPH4 MDK ZFP62 CYB5R5 SULT1A4 EPSTI1 PARP14 PNPT1 PARP12 MON1A RAP1BL MBNL3 GBP1
SRGAP3 WTAP ZDHHC9 ST18 PHF11 NRCAM TMEM121B DUSP2 FCRLA GPD1L PSMA5 CYGB TLCD3A BTG3 PDPN DTNA LAMP3 ZMIZ2 PRAG1 KCNJ1 IL2RA SLCO2B1 PIWIL4 B4GALT1 TRIB2
RHOC SLC12A2 FAM168A RELA ATG9B STAT4 HLA-DOA IFI35 GK5 HES1 SAMSN1 WNT5A SMG9 CCL3 TNFSF13B XAF1 MTHFD2 RAB7B SGTB PDE4D TNIP3 HIBADH IFIT1B EVI2B CATSPER1
TMEM106A SNRPA1 PEDS1-UBE2V1 DISP2 RIPOR2 DHFR2 PKP4 VEGFA TMEM132A NEIL1 RPLP0P6 NR4A1 CMPK2 MT2A B4GALT2 SPAG4 SHMT1 ENTPD5 KRT79 RAPGEF5 MB21D2 PANX1 SARM1 ANO5 CARD19
RRP1 XPO6 ZNF318 GP1BA FABP5P3 MT1X LY75-CD302 HDDC3 PCED1B PTCH2 UBASH3B RHOH KLHDC8B DPYSL4 CASTOR3P DNAJC25 HLX NUP210 ANO8 G0S2 TIAM2 HS3ST2 NCF1C HIP1 PHLPP2
SH3PXD2B KIAA0513 PAFAH1B3 CELF2 PRP4K HS3ST3B1 UBE2L6 LYRM1 SP140L CABLES1 UPP1 LAD1 CEMIP2 IFT57 SDC3 TMEM165 SRC SATB1 IFITM2 TRAF5 THBS1 CD226 AQP9 EGR1 TUBA4A
SEL1L3 QSOX1 SQOR ANKRD33B SAXO6 ALDH4A1 TRMT5 SRRM3 CD36 KRT4 GPAT4 IGF2BP3 STAT1 LILRA6 RPGR CTIF HHAT JRK LYSMD2 ATP8B2 UXS1 NLRP3 GPR65 TPD52L1 UNC5B
ABCC4 AMZ1 CD82 GAS7 FADS3 LCP2 CTSF CCL2 CBLN3 CLN6 TIMP1 CASS4 ZBED3 ZNF780A NECTIN2 POFUT3 SCG3 CNPY4 TMEM158 STK39 SSBP4 MNMIP1 LILRA5 ITPRIP CD55
FXYD6 ELOB EHHADH KCNE3 FANCE PTCRA HIVEP2 UBE2O ZFYVE21 KIAA0930 WFIKKN2 ATP8B4 SCN1B GAPT NRGN C2CD2 CD83 HABP4 TTC39C IL15 TNFSF15 AGK TCAF2C ACSL1 CCDC88B
PIK3R5 ALG6 RARRES1 CLEC2D ARHGAP6 GTPBP4 LIMD2 LRPAP1 AKR1C4 CIT CHDH MYB KCNC4 SLC30A4 MRPL48 TMC6 STAT2 PSD3 HDAC8 SYNJ2 ACE AGRN ZNF362 CNP ITGB7
MX1 TRHDE ASAP2 SRGAP1 TNFSF10 ZFAND2A FOLR1 TSPAN33 NT5E NDP DLD RELT PML CFD MTF1 PPP2R5B NEXN JADE1 MEI1 EPHB6 SRD5A3 PHKA1 SOX12 GPAT3 TXNIP
ARPIN NINJ1 H1-0 RAVER2 MCOLN2 DNAAF1 TSEN34 HP COLEC12 RAD52 CARMIL1 PLA2G7 CKB MMAB DOP1B ABCA6 CLEC11A IFITM3 STMN3 CITED2 ACVR2B ARMH1 IL6R ST14 SLAMF1
DHRS4L2 SERPINB2 PAQR8 DNAJC7 NOL3 ALDH3A2 SHCBP1 TLR7 SLC48A1 ANXA7 CLCN4 PDHX CSF2RB ZFP36L2 ZFP30 GCNT1 GBP3 STIL CD69 FRMD4A ECSCR SLC2A9 CLIP4 HLA-DMA EMP1
IKZF2 CXCL2 RAP1GAP2 ZNF217 NCF1B NHP2 RIPK2 EMILIN2 DYRK4 IFIT3 SYT17 CEACAM21 AFAP1L1 FN3K KLF4 LRMDA ANG TASL SLC41A2 LILRA4 LILRB1 TP53INP2 ANGPT4 POP5 TNFAIP6
ZFP1 SLC39A8 ZNF431 PCYOX1L CCNF RNF19B VWCE FOLR3 SLC43A3 TRPM4 ABHD10 TNFRSF10A CALM2 P4HA2 CAMKK1 RASSF2 SLFN13 TUT4 SERPINB7 PSME2 HELZ2 MSC MFGE8 TOR1B FAM124A
ARMC2 SPTBN4 SLC2A8 EFEMP2 HSPH1 ZNF551 ARFGAP3 SERPINH1 AIM2 PIEZO1 ACOT1 SLC25A37 THEM6 UAP1 NRIP3 OR6K3 BCL2 FHIT PPIP5K1 PSMA6 IFITM10 C5 PTPRJ DNAJA1 STAC2
ACP6 DPYSL3 EPN2 SLC45A4 LRP3 CD40 AMIGO2 GPD2 SLAMF7 CD180 PLGRKT SLC7A5 VTI1B FOXM1 SIK3 PTPN22 ASB13 LYST KIF23 KCNIP2 CDKN2D ADAM19 RCBTB2 ZHX3 MCEMP1
CPNE2 IGSF10 VWF SLC5A3 TAFA4 KLF10 NUP107 CEMIP ARHGAP15 RNF213 IER5 SPN ITGA5 MYH11 FLNB STK26 PRKCB SLC46A2 TNFRSF21 LIN7B FES CYCS CCNA1 FAM53B KCNH6
FYN GNG2 CXCL5 RAB8B ME3 NHSL1 HHEX PXMP4 RBM17 POU2F2 FXYD6P3 SLC46A3 PYROXD2 ANTXR2 HIRIP3 AMPD3 MAPK11 GBP2 CD163 PDGFC RBMS2 ANKZF1 DHFR ABI3 TBC1D10C
TBK1 AKR1C2 LAMB1 HSD11B1 ATOSA DHCR24 CENPF IL18 FGD5 MERTK SIGLEC24P AKR1C3 UNC119 MCTP1 TAPBP LILRA1 NR4A2 CCL4L2 GMDS NTPCR JAML SP140 KCNMA1 PLXDC2 TRIP10
CPM TGFA HEG1 SAC3D1 OAZ2 IL6 SNAI1 RUBCNL MSH2 VKORC1L1 MARCKS ITGA4 ISG15 CALM1 SLC50A1 ZNF629 ITGAM NMI PECAM1 NCOR2 IER3 PKP2 DYRK2 FBH1 DHRS9
CTNNBIP1 SERPINF1 ZNFX1 VMA22 KIFC3 PFKFB3 CEP128 ZNG1F DOT1L GPR34 CEP63 BTN2A3P EVL CCL5 MMP7 LSS DTX2 BTN2A1 LLGL2 SEC14L2 LPAR1 RDH10 ZFHX2 KCNN4 LTA4H
TNNI1 FAM219A PLAAT3 ACACB APOL4 ICAM1 GYS1 MCM2 SYNGR1 SAMD9L GPR35 IGLON5 TMC8 PNKD SSTR2 ITGA3 CHID1 FSD1L ZNF334 PTPN1 MICALL2 EIF1B CR1 RNF125 MED27
FXYD2 SLCO4C1 CDK1 NCF1 KIF21B TMEM245 FAM20A FAM117B ZNG1A LILRB5 FUT4 IFIT2 GBP5 VAMP5 SLC2A6 SNX10 IFITM1 ACSL4 NFE2 SLC19A1 HMGN1 DHX34 HEY1 CD93 HEXB
DNAJB5 PDK4 INSIG2 IL15RA PHACTR1 ARHGAP33 BAG3 SULT1A3 UBE2Z KCNE1 EHBP1L1 LDLRAD3 ADAMTSL4 MEGF8 NHSL2 SPATA18 DGCR6L PTPRF TAGAP ABHD2 HMGB3 DESI1 OSBPL7 MPEG1 NFKBIZ
SLC41A1 ST8SIA4 PIM3 RBP7 CMKLR1 NCK2 CLEC4E LSR DBP PARP10 ARHGEF28 BASP1 POMGNT2 TRAF2 ALK DAB2IP SAT1 CASTOR2 TEX14 RAB38 CXCL11 CCDC112 SLC11A2 BNIP3 NAMPT
EDN1 HACD4 JAK3 AOC3 ELP4 NDE1 SLC1A3 WWOX BAIAP2 FBXO10 NUB1 CDCA7L CYSLTR1 ANGPTL4 ARHGAP9 TUBE1 ADAMDEC1 SLC45A3 ACP2 SIRPG HSP90AA1 ARMC9 PPFIA3 TM6SF1 CD38
OSM FFAR2 SEC61G GABBR1 EFCAB3 FUT8 ZP3 CD22 CDH23 RASGRP1 SOD2 RAD51AP1 ISG20 GCH1 FOS TPM2 CXCL3 DNAJC25-GNG10 MYOZ1 PPFIBP1 MRPS6 AFDN COQ10B ZNG1B SLC25A19
MCM3 DNER ASPHD2 FABP4 SCIMP BAALC NUPR1 IRAK2 ARL4D USP13 TLNRD1 FBXO6 MMP14 PADI4 VCAN CTSC DNASE2 TPD52 MAP3K1 TEX2 TUT1 ABCG2 HS6ST1 HTRA3 CMTR1
OGFOD1 RHBDF2 NSUN7 SGPP2 RHOG HCAR3 FSCN1 TMEM38A CCM2L NID1 RPAIN QDPR SECTM1 ABCA5 PPP1R15A AICDA ABAT IDO1 CENPV KCNA3 PECR CD44 CPVL ITPK1 KIAA1614
LDLRAP1 HTRA4 RCAN2 MXD4 TRIM32 TSHZ1 SNAI3 ANKRD37 SNED1 SLC39A13 LILRA3 FUCA1 VSIG4 ARL4A PYGL CAMK1D APOL2 ADAMTS14 TREM2 CD109 SLX4IP CNKSR3 HSPE1 TDRD9 RUFY3
HLA-DMB RCN3 OCSTAMP MPZL2 ENC1 GLS MLLT6 IL36G BATF2 BATF3 PIK3R3 RHOBTB1 SLC47A2 FSTL1 IL11RA HCK GRAMD2B SLC37A2 SIGIRR DRAM1 KLF6 IL27 EIF4A1 LMO2 MED15
PROC KCNJ5 RHOBTB2 CCL3L1 TPRA1 RNASE1 IFI44L TMEM70 IRF1 L3MBTL1 NMB SMN1 FCGR2A CYP3A5 CD101 KIF11 GLIS3 SLC30A3 PATZ1 ME1 TUBGCP5 LILRB2 SLCO3A1 AKT3 TTC5
PPP1R17 CDCA5 FOLR2 TNFSF13 DOK2 SCAMP5 DPH5 IFI27L2 COQ10A HPS3 CIITA PNRC1 CCL7 ALDH7A1 RGS18 PLEKHG4 SEMA4D ADM SERINC2 SIRPB1 CARMIL3 HRH1 LGALS3 WDR45B CRACR2B
ANKRD50 BRI3BP PLEKHO1 CLSTN1 JMJD6 ANXA9 HAL TNFAIP2 AKR1C1 GPD1 LONRF1 AASS KYNU LRRC25 SNRNP25 DCUN1D4 RPS6KA2 HPGD PHGDH MIF4GD PEPD AMOTL1 RSAD2 CP TLR5
VWA5A H1-2 SFXN2 NR1H3 LYNX1 PYCARD PANX2 LYRM4 OASL PRR11 BACE1 COL15A1 CCL15 CCR7 SULT1A2 CEP152 ITGB3 USP54 CGAS FAXDC2 SPRY2 EEPD1 CXCL10 CHST14 FCN2
SP110 CAT CKAP4 MMS22L RCAN1 CCL4L1 DUSP5 NPL GARRE1 USP12 UNC13A BUB1 EBI3 DENND5A PRAM1 PARP9 ALOX5AP EFCAB7 CCL20 LRRC75A SNX15 COL6A3 P2RX7 AHCY ZC3H12C
SORL1 HCAR2 DCBLD2 INSR GART IKBKE USB1 ZNF703 TAMALIN OAS2 NBN HSH2D ULK2 SULF2 RNF166 MX2 WDR89 KAT2A MYBL2 MRPL52 CA12 RHOF RNLS ALG9 SGPP1
IFI27L1 ZFHX3 FAM20C MPHOSPH6 LRRC8C CXCR2 LRP1 ASF1B DCSTAMP ASPM LZTFL1 ADA TMOD2 GABPB1 CARD14 DPCD CHURC1 PKD2L1 GBP4 DNASE2B TGFBI GRPEL1 MYO1G ANKLE2 GAB1
COTL1 DCLRE1A DNM1 GGTA1 BCL3 CXCL6 HVCN1 SCARB1 GDAP1 PDK2 TRERF1 PRKACB SMPDL3A SH3PXD2A CA11 LRP12 RGL3 IFIT1 ANGPTL6 PDLIM5 SESN3 ZKSCAN4 INTU DYNLT3 COQ8A
B4GAT1 MLPH IL1RN RHBDF1 SERPING1 TBL2 ZBTB17 ITPR3 IER5L TNS2 KAZALD1 CYP27B1 TP53BP2 P2RY6 ITGB8 SLC1A5 TRAF1 TXNDC16 ENO1 REV3L ATP6V0E2 PEX11A REC8 IL23A ASGR1
SLC25A28 TNIP1 FFAR4 RASGRP2 NCS1 SULT1A1 H2BC18 SLFN11 SNCA IL1B TK2 SLCO4A1 TTYH2 LYNX1-SLURP2 CCDC9B TMTC1 GCLC PPM1L FOXO1 TRAM2 CHRNE DGCR6 CHMP5 CCL18 TNFAIP3
TNFRSF8 IRF7 NXF3 LIF STON1 ATPAF1 CCM2 ABTB2 CYLD SLC26A11 CD302 TNFRSF9 LIN7A NUS1 PSPH MAP1LC3A SLC17A7 DPY19L4 ARC PRX ACOT2 SLF2 AIG1 ACOT11 DHRS4
JMJD8 DNMT3A TNFRSF10B DHX58 DOCK4 ETV6 NAA30 EIF2AK2 CD80 NT5C3A NFKB2 SPACA6 WSB1 APLN TNIP2 CHRM4 INPP5F TTK SERPINE1 DCUN1D3 IL12B WWC2 CCNB2 MME ZFP3
TRAF3IP3 SERPINB9 PNPLA3 MELTF PSME1 PON2 WARS1 SLC36A1 LPL ELL CR1L ZNG1C TNFRSF10D IRAG2 ERMP1 PIK3CD IL1A EREG EHD1 M1AP BST1 SPAG1 DDIAS CHST15 FRRS1
TMEM120A PALM2AKAP2 SIPA1L1 SYNC TOP2A ZNF512B RAB11FIP4 CYSTM1 GPC4 MTMR11 CD274 DNAJB1 C1QTNF1 MARCKSL1 CLEC4D OAS1 USP41P LYN TPCN1 MAMLD1 SEC24A DLC1 PLXNA2 EOGT ATOX1
ACP5 ETV3 THBD GALM BID UGCG ELOVL3 TCHP SLC1A2 GIMAP1 PDE3B RNASE2 NOXA1 ETS2 RETN OSGEPL1 IL7R ETS1 ACOD1 PASK AQP3 GOLGA7B MAP3K8 CDKN2C BIN2
CSF3 GIMAP6 DHRS4L1 LRP5 KLF7 RAB42 GSTM2 SLC47A1 NAAA CSRNP1 PIM1 SEC11C PSTPIP2 APOO PCGF2 LAP3 GCFC2 SINHCAF ZWINT PTGFRN GRAMD1B FMO5 DUSP1 CLIP2 ADRB2
IGFBP4 GPR157 ICAM2 CAMP TAP1 TBC1D4 UBE2D1 AURKA RNASE3 BIRC3 ENPP2 DAG1 PLA2G4A UPB1 VMO1 RTL5 CNOT9 TMEM268 LIMK2 BLMH LRRC45 MMP1 P2RX1 CYBRD1 GPBAR1
P4HTM STOM TESK2 AGRP GTPBP1 C1QB TMEM62 RAD51 PLSCR1 OSBPL1A SIGLEC1 PLB1 TREML1 SIGLECL1 PRRT4 CRTAP NFKBIE RMDN2 CTDSPL NKIRAS2 RAB11FIP5 MAF VSIG10 ZNF267 TMEM86A
PLAUR RIGI UBR4 FDXR MMP10 HBEGF ANKRD22 TRIM35 PPP1R15B ATP9A UCHL1 DDX60 OSGIN2 CRACD FBXL14 GRAMD1A PRADC1 ANKH PLK3 MVB12B LILRA2 ZKSCAN3 VILL FHL1 NCAPH
GBP7 OBSCN CFLAR TGFB1 CDYL2 C1R EPHX1 IL36RN TNFSF9 CEP131 LAMB2 TSEN54 NDUFB8 STARD9 HASPIN BMAL2 OSBPL5 PTX3 NR6A1 ADAP1 NFKBIB NFYB CCDC106 GATM WDR54
NUBPL CCDC149 GRAMD4 HADH IFIH1 CCL22 MSANTD3 RELB ANLN ATP6V1E2 MPZL1 PDE4B TMEM67 SLC31A1 MACC1 PTGIR FABP3 PID1 GAS2L3 CEBPA ST3GAL4 OAS3 PTGS2 IFI44 KCNA2
DPP4 FLOT1 ITGA1 SIGLEC11 ANKRD10 MFSD6 NFKBIA OPTN PRCD CHST3 LMNB1 TLR2 PDK1 GPR161 PTPN13 SLC30A1 CD48 ARHGEF9 ASF1A NINJ2 CCL23 TCAF2 CXCL1 PRPF3 TRIM55
GPR132 H3-5 ARHGAP45 TMEM236
